# PIP(18:2(9Z,12Z)/20:0)

Organism: Homo sapiens
Source: Harmonizome dataset HMDB Metabolites of Enzymes
Set type: metabolite
Association: protein-metabolite associations by manual literature curation
Measurement: association by literature curation

Genes (80):
- ACAP1 (ArfGAP with coiled-coil, ankyrin repeat and PH domains 1)
- ASAP1 (ArfGAP with SH3 domain, ankyrin repeat and PH domain 1)
- ATP10A (ATPase phospholipid transporting 10A (putative))
- ATP10B (ATPase phospholipid transporting 10B (putative))
- ATP10D (ATPase phospholipid transporting 10D (putative))
- ATP11A (ATPase phospholipid transporting 11A)
- ATP11B (ATPase phospholipid transporting 11B (putative))
- ATP11C (ATPase phospholipid transporting 11C (ATP11C blood group))
- ATP8A1 (ATPase phospholipid transporting 8A1)
- ATP8A2 (ATPase phospholipid transporting 8A2)
- ATP8B1 (ATPase phospholipid transporting 8B1)
- ATP8B2 (ATPase phospholipid transporting 8B2)
- ATP8B3 (ATPase phospholipid transporting 8B3)
- ATP8B4 (ATPase phospholipid transporting 8B4 (putative))
- ATP9A (ATPase phospholipid transporting 9A)
- CAVIN2 (caveolae associated protein 2)
- INPP5D (inositol polyphosphate-5-phosphatase D)
- INPPL1 (inositol polyphosphate phosphatase like 1)
- PIGA (phosphatidylinositol glycan anchor biosynthesis class A)
- PIGB (phosphatidylinositol glycan anchor biosynthesis class B)
- PIGC (phosphatidylinositol glycan anchor biosynthesis class C)
- PIGF (phosphatidylinositol glycan anchor biosynthesis class F)
- PIGG (phosphatidylinositol glycan anchor biosynthesis class G (EMM blood group))
- PIGH (phosphatidylinositol glycan anchor biosynthesis class H)
- PIGL (phosphatidylinositol glycan anchor biosynthesis class L)
- PIGM (phosphatidylinositol glycan anchor biosynthesis class M)
- PIGN (phosphatidylinositol glycan anchor biosynthesis class N)
- PIGO (phosphatidylinositol glycan anchor biosynthesis class O)
- PIGQ (phosphatidylinositol glycan anchor biosynthesis class Q)
- PIGS (phosphatidylinositol glycan anchor biosynthesis class S)
- PIGT (phosphatidylinositol glycan anchor biosynthesis class T)
- PIGU (phosphatidylinositol glycan anchor biosynthesis class U)
- PIGV (phosphatidylinositol glycan anchor biosynthesis class V)
- PIGW (phosphatidylinositol glycan anchor biosynthesis class W)
- PIGX (phosphatidylinositol glycan anchor biosynthesis class X)
- PIGY (phosphatidylinositol glycan anchor biosynthesis class Y)
- PIGZ (phosphatidylinositol glycan anchor biosynthesis class Z (Gwada blood group))
- PIK3C3 (phosphatidylinositol 3-kinase catalytic subunit type 3)
- PIK3CA (phosphatidylinositol-4,5-bisphosphate 3-kinase catalytic subunit alpha)
- PIK3CB (phosphatidylinositol-4,5-bisphosphate 3-kinase catalytic subunit beta)
- PIK3CD (phosphatidylinositol-4,5-bisphosphate 3-kinase catalytic subunit delta)
- PIK3CG (phosphatidylinositol-4,5-bisphosphate 3-kinase catalytic subunit gamma)
- PIP4P1 (phosphatidylinositol-4,5-bisphosphate 4-phosphatase 1)
- PIP4P2 (phosphatidylinositol-4,5-bisphosphate 4-phosphatase 2)
- PISD (phosphatidylserine decarboxylase)
- PITPNA (phosphatidylinositol transfer protein alpha)
- PITPNB (phosphatidylinositol transfer protein beta)
- PITPNC1 (phosphatidylinositol transfer protein cytoplasmic 1)
- PITPNM1 (phosphatidylinositol transfer protein membrane associated 1)
- PITPNM2 (phosphatidylinositol transfer protein membrane associated 2)
- PITPNM3 (PITPNM family member 3)
- PLA1A (phospholipase A1 member A)
- PLCB1 (phospholipase C beta 1)
- PLCB2 (phospholipase C beta 2)
- PLCB3 (phospholipase C beta 3)
- PLCB4 (phospholipase C beta 4)
- PLCD1 (phospholipase C delta 1)
- PLCD3 (phospholipase C delta 3)
- PLCD4 (phospholipase C delta 4)
- PLCE1 (phospholipase C epsilon 1)
- PLCG1 (phospholipase C gamma 1)
- PLCG2 (phospholipase C gamma 2)
- PLCH1 (phospholipase C eta 1)
- PLCH2 (phospholipase C eta 2)
- PLCXD1 (phosphatidylinositol specific phospholipase C X domain containing 1)
- PLCXD2 (phosphatidylinositol specific phospholipase C X domain containing 2)
- PLCXD3 (phosphatidylinositol specific phospholipase C X domain containing 3)
- PLCZ1 (phospholipase C zeta 1)
- PLEKHA8 (pleckstrin homology domain containing A8)
- PLSCR1 (phospholipid scramblase 1)
- PLSCR2 (phospholipid scramblase 2)
- PLSCR3 (phospholipid scramblase 3)
- PLSCR4 (phospholipid scramblase 4)
- PLSCR5 (phospholipid scramblase family member 5)
- PLTP (phospholipid transfer protein)
- PREX1 (phosphatidylinositol-3,4,5-trisphosphate dependent Rac exchange factor 1)
- PTDSS1 (phosphatidylserine synthase 1)
- PTDSS2 (phosphatidylserine synthase 2)
- PTEN (phosphatase and tensin homolog)
- TPTE2 (transmembrane phosphoinositide 3-phosphatase and tensin homolog 2)

Link: http://www.hmdb.ca/metabolites/HMDB09988
